Organism: Homo sapiens
Source: Enrichr library DepMap CRISPR GeneDependency CellLines 2023
Set type: genes whose CRISPR knockout reduces the fitness of a cancer cell line
Resource: https://depmap.org/

Genes (328):
A1CF, AARSD1, ADAM11, AKIRIN1, ALS2CL, ANKRD31, ANKRD34B, ARHGEF7, ARMC5, ASCC3, ATG3, ATG9A, ATP5MC1, ATP5MK, ATP5PF, ATXN10, B3GNT2, BET1, BRCA2, BRD2, BRD7, BRI3, BRMS1, BSN, C11orf86,
C12orf75, C17orf58, C1D, C9orf78, CA5A, CACYBP, CAMLG, CAND1, CAPRIN1, CARM1, CASC3, CCDC12, CCDC51, CDK5RAP3, CEP295, CHKA, CHTOP, CIMAP3, CIP2A, CIT, CITED4, CLK2, CNTNAP3B, COG4, COIL,
COPS7A, COX7B2, CPAMD8, CS, CUL2, CYB561, CYTH1, DDA1, DDRGK1, DEFB115, DNAJC13, DPM3, DQX1, DRAP1, E2F1, EBPL, EEF1A1, EGFR, EIF1AY, EIF5B, ELF2, EPOP, ESCO2, EXOC4, FADD,
FAF2, FAM229A, FAM25A, FAR2, FCGR1A, FIS1, FLII, FNDC7, FOSL1, FUBP1, GART, GCN1, GET1, GGNBP2, GON4L, GPI, GPX8, GRHL2, GRN, GSTM3, H3-3B, HAPLN2, HAPSTR1, HBS1L, HEATR6,
HEXIM1, HSD3B1, HSF5, HYDIN, IDI1, IGLON5, IMMT, IMPDH2, INHBE, INTS10, INTS14, INTS15, INTS4, IPPK, IST1, JMJD6, JUNB, KAT7, KCND3, KDM3A, KDM8, KIAA1143, KIF14, KIF18B, KIF22,
KIFBP, KLF5, KMT2B, KMT5B, KRABD5, KRT25, KRT8, KRTAP21-1, KRTAP5-3, KRTAP9-6, LCE1F, LCE2C, LEMD2, LENG1, LENG8, LRTM1, LSM12, LST1, LTF, MAEA, MAP3K11, MAPK14, MBD3, MBTD1, MBTPS2,
MCPH1, MED7, METTL1, MIX23, MLX, MPHOSPH8, MPRIP, MRE11, MRGPRD, MRPL48, MRPL58, MTERF3, MTHFD1, MTMR4, MUS81, MYCBPAP, NACA2, NAMPT, NASP, NCOA4, NFATC2IP, NFE2L3, NFKBIE, NIPBL, NISCH,
NME2, NOSIP, NR2C2AP, NRBF2, NSMCE1, NSMCE2, NSUN4, NUP35, NUP58, ODR4, ORC3, OTUD5, PAAF1, PARL, PC, PCNP, PDCD5, PIGY, PIK3R4, PKN2, PLEKHM1, PNKP, POC1A, POLR1G, PPME1,
PPP1R1A, PPP6R3, PRCC, PRKACA, PRKRIP1, PRPF39, PRRC2A, PSRC1, PTK2, PTMS, PTP4A1, PTTG1, RAB1A, RANBP1, RB1CC1, RBIS, RBM12, RBM4B, RFC1, RFWD3, RFX5, RILP, RNASEK, RNF123, RNF168,
RNF40, RPL13A, RPL15, RPL21, RPL23A, RPL35A, RPL36A, RPL6, RPL7L1, RPP25L, RPRD1B, RPS10, RPS2, RPSA, RRN3, RSAD1, RSRC2, RTRAF, RTTN, SCARF1, SCNM1, SCYL1, SDK2, SETDB1, SHLD1,
SINHCAF, SLC16A4, SLC25A38, SLC25A5, SLC35A2, SLC39A10, SLC7A5, SLX4, SMARCA4, SMG1, SMS, SMURF2, SNRNP48, SNRPA, SNRPD3, SOWAHC, SOX9, SPRING1, SPRR1B, SPTSSA, ST3GAL1, STAG2, STAMBP, STARD7, STX1B,
STX4, TACC3, TAF13, TBC1D10C, TBL1XR1, TEKT4, TEN1, THAP5, THOC6, THRAP3, THRSP, TIAL1, TIPRL, TJAP1, TKT, TMEM41B, TMEM50B, TNPO1, TOX4, TRAF2, TRIM72, TRNAU1AP, TSEN34, TUBD1, UAP1,
UBE2H, UBE2Z, UBR5, UFC1, UFL1, UFM1, UFSP2, UGCG, UGP2, USE1, USP18, VCL, VEZF1, VOPP1, VPS4A, VTCN1, VTI1B, WAPL, WARS2, WDR36, WDR70, WDR73, XAGE3, YAP1, YWHAZ,
ZC3H13, ZNF593, ZNF687

Gene set: COLO-680N
